Relations of Homo sapiens PPP2CA in curated interaction databases, through Pathway Commons

PPP2CA interacts with AAR2 (BioGRID) [PMID 28515276]; ACACA (BioGRID) [PMID 35483524]; ACE2 (BioGRID) [PMID 36057605]; ADCY8 (HPRD) [PMID 16258073]; ADRM1 (BioGRID) [PMID 35831314]; AHCYL1 (BioGRID) [PMID 22863883]; AHI1 (IntAct/BioGRID) [PMID 26638075]; AIFM2 (BioGRID) [PMID 33961781]; AIMP2 (BioGRID) [PMID 35546148]; AKAP6 (BioGRID) [PMID 11590243]; AKT1 (IntAct/DIP/BioGRID/HPRD) [PMID 11438723, 11839802, 16044149, 18191226, 20005908, 20186153 and 2 more]; AKT1S1 (BioGRID) [PMID 33230243]; AKT2 (BioGRID) [PMID 27563096]; AKT3 (BioGRID) [PMID 27563096]; AMBRA1 (IntAct/DIP/BioGRID) [PMID 25438055]; AMOTL2 (BioGRID) [PMID 32950569]; ANAPC1 (BioGRID) [PMID 28404789]; ANAPC4 (BioGRID) [PMID 28404789]; ANAPC7 (BioGRID) [PMID 28404789]; ANG (IntAct) [PMID 28777577]; ANKLE2 (IntAct/BioGRID) [PMID 19156129, 27880917, 28330616, 35271311]; ANKRD39 (BioGRID) [PMID 33961781]; ANP32A (IntAct) [PMID 21806989]; APC (HPRD) [PMID 10698523]; APP (IntAct) [PMID 32814053].
PPP2CA interacts with AR (BioGRID) [PMID 20048054]; ARHGAP31 (BioGRID) [PMID 32203420]; ARHGEF2 (IntAct/BioGRID) [PMID 27880917, 35271311]; ARL2 (BioGRID) [PMID 12912990]; ARPC4 (BioGRID) [PMID 22863883]; ASXL1 (BioGRID) [PMID 36180891]; ASXL2 (BioGRID) [PMID 36180891]; ASXL3 (BioGRID) [PMID 36180891]; ATM (BioGRID) [PMID 15510216]; ATP6V1D (IntAct/BioGRID) [PMID 26496610]; ATP6V1G2 (BioGRID) [PMID 33961781]; ATXN7L1 (BioGRID) [PMID 33961781]; AURKA (BioGRID) [PMID 17229885]; AURKB (BioGRID) [PMID 18477699]; AXIN1 (IntAct/BioGRID/HPRD) [PMID 9920888, 10644691, 17510365, 19131971, 22682247, 35530152]; BAD (IntAct/BioGRID) [PMID 31980649]; BAG3 (BioGRID) [PMID 23824909]; BAP1 (BioGRID) [PMID 35446349]; BCAR1 (IntAct) [PMID 28007913]; BCL10 (BioGRID) [PMID 21157432]; BCL2 (IntAct/BioGRID/HPRD) [PMID 9852076, 15225643]; BCL2L14 (IntAct) [PMID 30833792]; BEST1 (BioGRID) [PMID 12058047]; BHLHE40 (IntAct) [PMID 23555304]; BIRC3 (BioGRID) [PMID 30948266].
PPP2CA interacts with BMPR1B (BIND/HPRD) [PMID 15761153]; BRAF (BioGRID) [PMID 31015455]; BRCA1 (BioGRID) [PMID 22990118]; BRCA2 (BioGRID) [PMID 28985013]; BUB1B (BioGRID) [PMID 28404789, 32286328]; C10orf88 (BioGRID) [PMID 33961781]; C1orf21 (BioGRID) [PMID 33961781]; C3orf36 (IntAct/BioGRID) [PMID 32296183]; CAD (HPRD) [PMID 4092695]; CAMK1 (BioGRID) [PMID 24841198]; CAMK2B (BioGRID) [PMID 36736316]; CAMK2D (BioGRID) [PMID 36736316]; CAMK2G (BioGRID) [PMID 36736316]; CARD11 (BioGRID) [PMID 21157432]; CASP8 (BioGRID) [PMID 25551360]; CAV1 (BioGRID) [PMID 14645548, 17855368]; CBX5 (IntAct/DIP/BioGRID) [PMID 18716626, 20562864]; CCDC142 (BioGRID) [PMID 33961781]; CCDC6 (IntAct/BioGRID) [PMID 26496610, 27880917, 28330616, 35271311]; CCND2 (BioGRID) [PMID 27371349]; CCNG1 (HPRD) [PMID 11956189]; CCNG2 (BioGRID/HPRD) [PMID 11956189]; CCT2 (IntAct/BioGRID) [PMID 18782753, 19156129, 26496610, 35271311]; CCT3 (IntAct/BioGRID) [PMID 18782753, 19156129, 26496610, 35271311]; CCT4 (IntAct/BioGRID) [PMID 18782753, 19156129, 26496610, 35271311].
PPP2CA interacts with CCT5 (IntAct/BioGRID) [PMID 18782753, 19156129, 26496610, 35271311]; CCT6A (IntAct/BioGRID) [PMID 18782753, 19156129, 26496610, 35271311]; CCT7 (IntAct/BioGRID) [PMID 18782753, 19156129, 26496610, 33961781, 35271311]; CCT8 (IntAct/BioGRID) [PMID 18782753, 19156129, 26496610, 35271311]; CDC16 (BioGRID) [PMID 31485224]; CDC20 (BioGRID) [PMID 26811472, 28404789]; CDC27 (BioGRID) [PMID 26811472]; CDC42BPB (BioGRID) [PMID 14744259]; CDCA4 (IntAct/BioGRID) [PMID 28514442, 33961781]; CDK2 (BioGRID) [PMID 10934208, 16191191]; CDK6 (BioGRID) [PMID 10934208]; CDKN2C (IntAct/BioGRID) [PMID 21988832]; CEBPA (BioGRID) [PMID 15107404]; CEP131 (IntAct/BioGRID) [PMID 26496610]; CEP350 (BioGRID) [PMID 19156129, 35271311]; CEP43 (IntAct/BioGRID) [PMID 18782753, 26496610, 35271311]; CEP78 (BioGRID) [PMID 35271311]; CFL1 (IntAct/DIP) [PMID 20133759]; CFTR (IntAct/BioGRID) [PMID 17110338, 26618866]; CHEK2 (IntAct/BioGRID) [PMID 15380617, 16596250, 23178491, 26083323]; CHMP4C (BioGRID) [PMID 31586073]; CHUK (IntAct/BioGRID) [PMID 16126728, 36736316]; CLEC16A (BioGRID) [PMID 36538041]; CLNS1A (BioGRID) [PMID 22939629]; CLPP (IntAct/BioGRID) [PMID 32296183].
PPP2CA interacts with COL20A1 (BioGRID) [PMID 33961781]; COP1 (IntAct/BioGRID) [PMID 28514442, 33961781]; COPE (BioGRID) [PMID 27684187]; CORO1A (HPRD) [PMID 17632056]; CRYBG1 (BioGRID) [PMID 33961781]; CSGALNACT1 (BioGRID) [PMID 33961781]; CSNK1A1 (BioGRID) [PMID 12062430]; CSNK2B (IntAct/BioGRID) [PMID 23555304]; CTDP1 (BioGRID) [PMID 12036313]; CTTNBP2 (IntAct/BioGRID) [PMID 18782753]; CTTNBP2NL (IntAct/BioGRID) [PMID 18782753, 26496610, 28330616, 35271311]; CUL1 (IntAct/BioGRID) [PMID 21145461]; CUL3 (IntAct/BioGRID) [PMID 21145461, 35563538]; CUL4A (BioGRID) [PMID 32235678]; CUL5 (IntAct/BioGRID) [PMID 21145461]; CXCR2 (HPRD) [PMID 11278485]; CXorf66 (BioGRID) [PMID 33961781]; DAPK1 (BioGRID) [PMID 20220139, 21172653]; DDTL (BioGRID) [PMID 22939629]; DELEC1 (BioGRID) [PMID 23555304]; DHRS2 (HPRD) [PMID 11438723]; DMAP1 (BioGRID) [PMID 33961781]; DNM1L (IntAct) [PMID 30914652]; DOCK5 (IntAct) [PMID 19156129]; DPF2 (BioGRID) [PMID 28533407].
PPP2CA interacts with DTNBP1 (BioGRID) [PMID 33961781]; DUSP10 (BioGRID) [PMID 28675297]; DUSP13A (BioGRID) [PMID 28675297]; DUSP13B (BioGRID) [PMID 28675297]; DUSP19 (IntAct/BioGRID) [PMID 27880917]; DUSP9 (BioGRID) [PMID 28675297]; DVL3 (HPRD) [PMID 10644691]; DYNLL1 (IntAct/BioGRID) [PMID 20360068]; ECT2 (BioGRID) [PMID 22990118]; EEF1A1 (IntAct/BioGRID) [PMID 28514442, 33961781]; EEF2 (HPRD) [PMID 8386634]; EFTUD2 (BioGRID) [PMID 28515276]; EGLN3 (BioGRID) [PMID 26972000]; EIF4A1 (BioGRID) [PMID 35831314]; EIF4E (IntAct) [PMID 20927323]; ENSA (IntAct/BioGRID) [PMID 27880917]; EP300 (BioGRID) [PMID 15632055]; EP400 (BioGRID) [PMID 29028833]; EPB41L5 (BioGRID) [PMID 33961781]; EPC1 (BioGRID) [PMID 29028833]; ERBB2 (IntAct) [PMID 24189400]; ESPL1 (IntAct/BioGRID) [PMID 17604273, 24781523, 35271311]; ESR1 (IntAct/BioGRID) [PMID 26389696, 31527615]; ESRRB (BioGRID) [PMID 24189400]; ETF1 (BioGRID/HPRD) [PMID 9003791].
PPP2CA interacts with EXOSC3 (BioGRID) [PMID 35831314]; FAM133A (BioGRID) [PMID 33961781]; FAM13A (IntAct/BioGRID) [PMID 32203420]; FAM13B (IntAct/BioGRID) [PMID 32203420]; FAM43A (BioGRID) [PMID 33961781]; FBXL16 (IntAct/BioGRID) [PMID 27880917]; FBXO17 (BioGRID) [PMID 27956528]; FCAR (HPRD) [PMID 18768864]; FECH (IntAct/BioGRID) [PMID 26496610, 27880917, 28330616]; FGFR1OP2 (IntAct/BioGRID) [PMID 19156129, 26496610, 28330616, 35271311]; FN1 (IntAct/BioGRID) [PMID 19738201]; FNBP1 (BioGRID) [PMID 26344197]; FOXD4 (IntAct/BioGRID) [PMID 28514442, 33961781]; FOXD4L6 (BioGRID) [PMID 26186194]; FOXO3 (IntAct) [PMID 20110348]; FOXS1 (IntAct/BioGRID) [PMID 26186194, 28514442, 33961781]; GABARAP (IntAct) [PMID 20562859]; GABARAPL1 (IntAct) [PMID 20562859]; GABRB3 (HPRD) [PMID 14724252]; GAD1 (HPRD) [PMID 15147202]; GGA1 (BioGRID) [PMID 12578827]; GLI2 (IntAct/BioGRID) [PMID 35140242]; GOLGA2 (HPRD) [PMID 10769027]; GRB10 (IntAct/BioGRID) [PMID 31980649]; GREM2 (BioGRID) [PMID 33961781].
PPP2CA interacts with GRIN2A (BioGRID) [PMID 33961781]; GRN (BioGRID) [PMID 26186194]; GSK3A (BioGRID) [PMID 27684187]; GSK3B (BioGRID) [PMID 25128526, 26484916, 30711629]; H2AX (IntAct) [PMID 18758438]; HDAC4 (BioGRID) [PMID 18339811, 22466704, 31040226]; HDAC5 (BioGRID) [PMID 18339811, 21081666]; HDAC7 (BioGRID) [PMID 18339811]; HNF4A (BIND) [PMID 14988562]; HNRNPH1 (BioGRID) [PMID 22863883]; HSPA1A (BioGRID/HPRD) [PMID 16306228, 32687490]; HSPA1B (BioGRID/HPRD) [PMID 16306228, 32687490]; HSPA7 (BioGRID) [PMID 32687490]; HSPA8 (BioGRID) [PMID 27684187]; HSPE1-MOB4 (BioGRID) [PMID 35271311]; HTRA4 (IntAct/BioGRID) [PMID 31470122]; HTT (BioGRID) [PMID 23443539]; HUNK (IntAct/DIP) [PMID 20133759]; ID1 (BioGRID) [PMID 17855368]; IER2 (BioGRID) [PMID 33961781]; IER3 (IntAct) [PMID 16456541]; IER5 (IntAct) [PMID 26496226]; IGBP1 (IntAct/BioGRID/HPRD) [PMID 9647778, 10441131, 11371618, 16085932, 18782753, 19156129 and 15 more]; IGFBP5 (BioGRID) [PMID 33961781]; IGFBP6 (BioGRID) [PMID 33961781].
PPP2CA interacts with IKBKB (IntAct/BioGRID) [PMID 16126728, 16129692]; IKBKG (IntAct/BioGRID) [PMID 16126728, 16129692]; INIP (BioGRID) [PMID 35271311]; INTS1 (IntAct/BioGRID) [PMID 20133760, 26496610, 28330616, 34004147, 35271311]; INTS10 (IntAct/BioGRID) [PMID 26496610, 35271311]; INTS11 (IntAct/BioGRID) [PMID 26496610, 28330616, 34004147, 35271311]; INTS12 (IntAct/BioGRID) [PMID 26496610, 28330616, 34004147, 35271311]; INTS13 (BioGRID) [PMID 35271311]; INTS14 (IntAct/BioGRID) [PMID 28330616, 35271311]; INTS15 (BioGRID) [PMID 35271311]; INTS2 (IntAct/BioGRID) [PMID 26496610, 28330616, 34004147, 35271311]; INTS3 (IntAct/BioGRID) [PMID 28330616, 34004147, 35271311]; INTS4 (IntAct/BioGRID) [PMID 26496610, 28330616, 35271311]; INTS5 (IntAct/BioGRID) [PMID 26496610, 28330616]; INTS6 (IntAct/BioGRID) [PMID 20133760, 26496610, 28330616, 34004147, 35271311]; INTS7 (IntAct/BioGRID) [PMID 28330616, 35271311]; INTS8 (IntAct/BioGRID) [PMID 28330616, 35271311]; INTS9 (IntAct/BioGRID) [PMID 26496610, 28330616, 35271311]; IRAK1 (BioGRID) [PMID 21708940]; IRF3 (IntAct/BioGRID) [PMID 27956528, 32878885]; ISCA2 (BioGRID) [PMID 33961781]; ISYNA1 (IntAct/BioGRID/HPRD) [PMID 16169070]; ITFG1 (BioGRID) [PMID 25437307]; ITGA4 (BioGRID) [PMID 22623428]; JAK2 (HPRD) [PMID 11440634].
PPP2CA interacts with JUN (IntAct) [PMID 25609649]; KAT6A (BioGRID) [PMID 36180891]; KATNIP (IntAct) [PMID 26714646]; KIAA1549 (BioGRID) [PMID 31015455]; KIF23 (IntAct/HPRD) [PMID 18201571]; KISS1R (IntAct/BioGRID) [PMID 18977201]; KLHDC8A (IntAct/BioGRID) [PMID 28514442, 33961781]; KLHL15 (BioGRID) [PMID 23135275]; KNG1 (BioGRID) [PMID 26186194]; KPNB1 (BioGRID) [PMID 19156129]; L3MBTL3 (IntAct/BioGRID) [PMID 32296183]; LACC1 (BioGRID) [PMID 26186194]; LARP7 (BioGRID) [PMID 29845934]; LCMT1 (IntAct/BioGRID) [PMID 22167190, 26186194, 28514442]; LIN28A (IntAct) [PMID 34816099]; LINC02872 (BioGRID) [PMID 33961781]; LNX1 (BioGRID) [PMID 29121065]; LPP (BioGRID) [PMID 35271311]; LRFN4 (IntAct) [PMID 22677168]; LRPPRC (BioGRID) [PMID 35831314]; LRRC56 (IntAct/BioGRID) [PMID 28514442, 33961781]; LRRK2 (BioGRID) [PMID 31046837]; MAP2K3 (IntAct/BioGRID) [PMID 31980649]; MAP3K3 (BioGRID) [PMID 20448038]; MAP3K7 (IntAct) [PMID 17079228, 18299321].
PPP2CA interacts with MAP4K1 (BioGRID) [PMID 32640226]; MAP4K3 (BioGRID) [PMID 32640226]; MAP4K4 (BioGRID) [PMID 32640226]; MAPK1 (IntAct/HPRD) [PMID 12624094, 12840032]; MAPK3 (IntAct/BioGRID/HPRD) [PMID 12624094, 12840032]; MAPT (IntAct/BioGRID) [PMID 7616230, 11032905, 11463346, 16262633, 35063084]; MARCKS (BioGRID) [PMID 30942445]; MAST1 (IntAct/BioGRID) [PMID 32707033]; MAX (BIND/BioGRID) [PMID 12808131, 29028833]; MDC1 (BioGRID) [PMID 22990118]; MECOM (BioGRID) [PMID 30462309]; MID1 (BioGRID) [PMID 20092282, 22613722, 25207814]; MKNK1 (IntAct) [PMID 20927323]; MOB4 (IntAct/BioGRID) [PMID 18782753, 19156129, 26496610, 28330616, 33633399, 35831314]; MRM1 (BioGRID) [PMID 33961781]; MRPS26 (IntAct/BioGRID/HPRD) [PMID 16169070]; MSX2 (BioGRID) [PMID 35356984]; MTCL2 (BioGRID) [PMID 35271311]; MYC (BIND/IntAct/BioGRID) [PMID 12808131, 17632056, 19131971, 25438055]; MYH9 (IntAct/BioGRID) [PMID 21988832]; MYO10 (BioGRID) [PMID 36861887]; NAA40 (BioGRID) [PMID 33916271]; NCAPD2 (BioGRID) [PMID 35831314]; NCAPD3 (IntAct/BioGRID) [PMID 28514442, 33961781]; NCKAP1 (BioGRID) [PMID 35271311].
PPP2CA interacts with NELFA (BioGRID) [PMID 35271311]; NELFB (BioGRID) [PMID 35271311]; NELFCD (BioGRID) [PMID 35271311]; NHLRC2 (BioGRID) [PMID 31594818]; NHSL1 (BioGRID) [PMID 35271311]; NIF3L1 (BioGRID) [PMID 22863883]; NKD1 (IntAct/DIP) [PMID 2849764, 15687260, 16567647]; NME2 (HPRD) [PMID 17163575]; NMRAL1 (BioGRID) [PMID 31796584]; NOSIP (BioGRID) [PMID 25546391]; NOTCH1 (IntAct/BioGRID) [PMID 23022380]; NPM1 (BioGRID) [PMID 23402259]; NPTX1 (IntAct/BioGRID) [PMID 26496610]; NR2C2 (BioGRID) [PMID 30463901]; NRDC (BioGRID) [PMID 22863883]; NTRK1 (BioGRID) [PMID 25921289]; NUBP2 (BioGRID) [PMID 22939629]; NUDCD1 (IntAct) [PMID 29021621]; NXN (HPRD) [PMID 16764867]; OTUD6A (BioGRID) [PMID 35768646]; PABIR1 (IntAct/BioGRID) [PMID 27880917, 33961781]; PABIR2 (IntAct/BioGRID) [PMID 27880917]; PABPC1 (BioGRID) [PMID 20544796]; PACS1 (HPRD) [PMID 14633983]; PAK1 (BioGRID) [PMID 18586681].
PPP2CA interacts with PAXIP1 (BioGRID) [PMID 22990118]; PCM1 (IntAct/BioGRID) [PMID 26496610]; PDCD10 (IntAct/BioGRID) [PMID 18782753, 35271311]; PDGFRB (IntAct) [PMID 11576548]; PER1 (BioGRID) [PMID 33961781]; PFDN1 (BioGRID) [PMID 22863883]; PIH1D1 (BioGRID) [PMID 28515276]; PIM1 (BioGRID) [PMID 17297438]; PIN1 (BioGRID) [PMID 22939629]; PIR (BioGRID) [PMID 22939629]; PKN3 (IntAct/BioGRID) [PMID 26496610]; PLEKHA4 (BioGRID) [PMID 31091453]; PLK4 (BioGRID) [PMID 36736316]; PMS2 (BioGRID) [PMID 17148452]; POLA1 (BioGRID) [PMID 11259605]; POLD1 (BioGRID) [PMID 27684187]; POLR2A (BioGRID) [PMID 34004147, 35271311]; POLR2B (BioGRID) [PMID 35271311]; POLR2C (BioGRID) [PMID 35271311]; POLR2D (BioGRID) [PMID 35271311]; POLR2E (BioGRID) [PMID 35271311]; POLR2K (BioGRID) [PMID 35271311]; PPAT (BioGRID) [PMID 26344197]; PPFIA1 (IntAct/BioGRID) [PMID 18782753, 19156129, 26496610, 27880917, 28330616, 35271311]; PPFIA2 (IntAct/BioGRID) [PMID 18782753].
PPP2CA interacts with PPFIA3 (IntAct/BioGRID) [PMID 18782753, 27880917, 28330616, 35271311]; PPFIBP1 (BioGRID) [PMID 35271311]; PPM1B (BioGRID) [PMID 10934208]; PPME1 (IntAct/BioGRID) [PMID 17274953, 18394995, 18782753, 19156129, 22167190, 24841198 and 8 more]; PPP1CA (HPRD) [PMID 12370081]; PPP1R21 (BioGRID) [PMID 33961781]; PPP2CB (IntAct/BioGRID) [PMID 26344197, 27880917, 35271311]; PPP2R1A (BIND/IntAct/DIP/BioGRID/HPRD) [PMID 1328865, 8617797, 10191253, 12370081, 15761952, 16567647 and 32 more]; PPP2R1B (BIND/IntAct/BioGRID/HPRD) [PMID 8392071, 11313937, 12370081, 16306228, 17540176, 18715871 and 8 more]; PPP2R2A (IntAct/DIP/BioGRID/HPRD) [PMID 1328247, 10191253, 16306228, 17529992, 18782753, 19156129 and 11 more]; PPP2R2B (IntAct/BioGRID) [PMID 17274953, 19156129, 23135275, 28330616, 33961781]; PPP2R2C (IntAct/BioGRID) [PMID 18782753, 19156129, 24126060, 24841198, 26186194, 28330616 and 2 more]; PPP2R2D (IntAct/BioGRID) [PMID 18782753, 19156129, 20220139, 23135275, 26344197, 27880917 and 3 more]; PPP2R3A (IntAct/DIP/BioGRID) [PMID 8392071, 10629059, 16567647, 17055435, 17529992, 28514442 and 2 more]; PPP2R3B (IntAct/BioGRID) [PMID 10629059, 18782753, 27880917, 35271311]; PPP2R3C (BioGRID) [PMID 35271311]; PPP2R5A (IntAct/BioGRID) [PMID 7592815, 8703017, 18782753, 20220139, 26344197, 26496610 and 6 more]; PPP2R5B (IntAct/BioGRID/HPRD) [PMID 7592815, 8703017, 16456541, 18782753, 22379092, 27880917 and 3 more]; PPP2R5C (IntAct/DIP/BioGRID) [PMID 1328865, 7592815, 8703017, 10675325, 15380617, 16456541 and 11 more]; PPP2R5D (IntAct/BioGRID) [PMID 8703017, 18782753, 19156129, 26344197, 26496610, 27880917 and 2 more]; PPP2R5E (IntAct/BioGRID/HPRD) [PMID 8703017, 18201571, 18782753, 19156129, 26344197, 26496610 and 3 more]; PPP4C (IntAct/BioGRID) [PMID 26496610]; PPP4R1 (IntAct/BioGRID) [PMID 26496610, 27880917, 35271311]; PRDM16 (BioGRID) [PMID 30462309]; PRKAA1 (BioGRID) [PMID 16306228, 22065577].
PPP2CA interacts with PRKCD (BioGRID/HPRD) [PMID 11959144]; PRKCZ (BioGRID) [PMID 29491746]; PRKDC (BioGRID) [PMID 20065038]; PRKN (BioGRID) [PMID 35256949]; PRR14 (IntAct/BioGRID) [PMID 19156129, 28514442, 33961781]; PRR14L (IntAct/BioGRID) [PMID 19156129, 28330616, 35271311]; PSMC6 (BioGRID) [PMID 22939629, 35831314]; PSMD1 (BioGRID) [PMID 22939629]; PSMD11 (BioGRID) [PMID 35831314]; PSMD13 (BioGRID) [PMID 35831314]; PSMD3 (BioGRID) [PMID 22939629]; PSME1 (BioGRID) [PMID 35831314]; PSME3 (BioGRID) [PMID 32424140]; PTEN (BioGRID) [PMID 31685992]; PTN (IntAct/BioGRID/HPRD) [PMID 16169070]; PTPA (IntAct/BioGRID) [PMID 19156129, 19818709, 22379092, 35831314]; PTPDC1 (IntAct/BioGRID) [PMID 27432908, 27880917, 28514442, 28675297, 33961781]; PTPN7 (BioGRID) [PMID 28675297]; PTTG1 (BioGRID) [PMID 17604273]; PXN (BioGRID/HPRD) [PMID 10675325]; PYGM (BioGRID) [PMID 11983168]; RAC1 (BioGRID) [PMID 17245428]; RACGAP1 (IntAct/HPRD) [PMID 18201571]; RACK1 (BioGRID) [PMID 27956528]; RAF1 (IntAct/BioGRID) [PMID 16041367, 16239230].
PPP2CA interacts with RALA (BioGRID) [PMID 17540176]; RARA (BioGRID) [PMID 23402259]; RBL1 (IntAct) [PMID 15467457]; RBL2 (IntAct/BioGRID) [PMID 12915404, 15467457]; RCHY1 (BioGRID) [PMID 34091597]; RDH8 (BioGRID) [PMID 33961781]; RECQL4 (BioGRID) [PMID 29229926]; RELA (IntAct/BioGRID/HPRD) [PMID 11591705]; RET (BioGRID) [PMID 26496610]; RHO (HPRD) [PMID 8617805]; RHOB (HPRD) [PMID 17163575]; RIOK1 (BioGRID) [PMID 21081503]; RNF113A (BioGRID) [PMID 35819319]; RORC (IntAct/BioGRID) [PMID 23555304]; RP9 (IntAct/BioGRID) [PMID 26496610]; RPA1 (BioGRID) [PMID 24332808]; RPA2 (BioGRID) [PMID 24332808]; RPA3 (BioGRID) [PMID 24332808]; RPS6KB1 (IntAct) [PMID 11438723, 16899564]; RPS6KB2 (BioGRID) [PMID 25324306]; RRAS (HPRD) [PMID 17163575]; RYR1 (IntAct) [PMID 18755143]; S100A2 (BioGRID) [PMID 33961781]; SCHIP1 (IntAct) [PMID 20195357]; SERTAD1 (BioGRID) [PMID 33961781].
PPP2CA interacts with SERTAD2 (BioGRID) [PMID 33961781]; SERTAD4 (IntAct/BioGRID) [PMID 26186194, 28514442, 33961781]; SET (BioGRID/HPRD) [PMID 9353299, 25128526]; SETBP1 (BioGRID) [PMID 25306901]; SGK1 (BioGRID) [PMID 10357815]; SGO1 (IntAct/DIP/BioGRID/HPRD) [PMID 16541025, 18716626, 19156129, 23901111, 27880917, 28330616 and 2 more]; SGO2 (IntAct/BioGRID/HPRD) [PMID 16541025, 26186194, 28514442, 33961781]; SIK2 (IntAct/BioGRID/HPRD) [PMID 16306228, 24841198]; SIKE1 (IntAct/BioGRID) [PMID 18782753, 19156129, 26496610, 28330616]; SKIC8 (IntAct/BioGRID) [PMID 27880917]; SLC4A1AP (BioGRID) [PMID 35831314]; SLMAP (IntAct/BioGRID) [PMID 18782753, 19156129, 26496610, 28330616, 35271311]; SMC2 (BioGRID) [PMID 35831314]; SMCO3 (IntAct/BioGRID) [PMID 28330616]; SMURF1 (BioGRID) [PMID 23184937]; SOD1 (BioGRID) [PMID 22939629]; SON (BioGRID) [PMID 35831314]; SPECC1 (BioGRID) [PMID 35271311]; SPRTN (BioGRID) [PMID 33567341]; SPRY2 (BioGRID) [PMID 17255109, 17974561]; SSB (BioGRID) [PMID 22863883]; STAM (BioGRID) [PMID 33961781]; STAT5A (HPRD) [PMID 11440634]; STAT5B (HPRD) [PMID 11440634]; STK24 (IntAct/BioGRID) [PMID 18782753, 23455922, 26496610, 32707033].
PPP2CA interacts with STK25 (IntAct/BioGRID) [PMID 18782753, 23455922, 32707033]; STK26 (IntAct/BioGRID) [PMID 18782753, 23455922, 35271311]; STRIP1 (IntAct/DIP/BioGRID) [PMID 18782753, 19156129, 25531779, 26496610, 28330616, 33633399 and 2 more]; STRIP2 (IntAct/DIP/BioGRID) [PMID 25531779, 26496610]; STRN (IntAct/BioGRID/HPRD) [PMID 10681496, 18782753, 19156129, 26496610, 28330616, 33961781 and 2 more]; STRN3 (IntAct/BioGRID) [PMID 10681496, 18782753, 19156129, 26496610, 28330616, 33633399 and 3 more]; STRN4 (IntAct/BioGRID) [PMID 18782753, 19156129, 26496610, 28330616, 35271311]; STX7 (BioGRID) [PMID 33961781]; SUPT5H (BioGRID) [PMID 35271311]; SYK (IntAct/BioGRID) [PMID 32707033]; TAF1 (BIND) [PMID 12808131]; TAFA3 (IntAct/BioGRID) [PMID 28514442, 33961781]; TAS2R38 (BioGRID) [PMID 34004147]; TBC1D4 (IntAct/BioGRID) [PMID 27880917]; TBCCD1 (IntAct/BioGRID) [PMID 28514442, 33961781, 35271311]; TBCD (BioGRID) [PMID 12912990]; TCP1 (IntAct/BioGRID) [PMID 18782753, 19156129, 26496610, 35271311]; TERF1 (BioGRID) [PMID 20811636]; TFPT (BioGRID) [PMID 33961781]; THOP1 (BioGRID) [PMID 35831314]; TIAM1 (BioGRID) [PMID 14744259]; TINAG (IntAct/BioGRID) [PMID 28514442, 33961781]; TIPRL (IntAct/BioGRID) [PMID 17384681, 22167190, 23892082, 26344197]; TLX1 (BIND/BioGRID/HPRD) [PMID 9009195, 15897879]; TMEM69 (BioGRID) [PMID 33961781].
PPP2CA interacts with TNFSF10 (BioGRID) [PMID 25551360]; TNPO1 (BioGRID) [PMID 22863883]; TNPO3 (BioGRID) [PMID 22863883]; TP53 (BIND/BioGRID/HPRD) [PMID 12556559, 21460856]; TRAF3IP3 (IntAct/BioGRID) [PMID 18782753, 28514442, 33961781]; TRIM25 (BioGRID) [PMID 29117863]; TRIM28 (BioGRID) [PMID 27780869]; TRIM35 (IntAct/BioGRID) [PMID 32296183]; TRIM67 (BioGRID) [PMID 36215168]; TRIP13 (IntAct/BioGRID/HPRD) [PMID 16189514, 19060904, 32296183]; TSC2 (HPRD) [PMID 17163575]; TTC33 (IntAct/BioGRID) [PMID 27880917]; TUBA8 (BioGRID) [PMID 19156129]; TWIST1 (IntAct/BioGRID) [PMID 21983900]; UBA2 (BioGRID) [PMID 35831314]; UBAP2 (IntAct/BioGRID) [PMID 32296183]; UNC5B (BioGRID) [PMID 21172653]; UNG (IntAct/BioGRID) [PMID 27880917]; UNK (BioGRID) [PMID 25737280]; URI1 (BioGRID) [PMID 27780869]; USP7 (BioGRID) [PMID 25695607, 33856059]; VAC14 (IntAct/BioGRID) [PMID 25416956, 32296183]; VASP (IntAct) [PMID 8836115]; VCAM1 (IntAct/BioGRID) [PMID 19738201]; VCP (BioGRID/HPRD) [PMID 16306228, 20100830, 23108140].
PPP2CA interacts with VDR (HPRD) [PMID 12036952]; VHL (BioGRID) [PMID 27563096]; VPS72 (BioGRID) [PMID 29028833]; WDR86 (IntAct/BioGRID) [PMID 28514442]; WNT10A (BioGRID) [PMID 33961781]; WNT7A (IntAct/BioGRID) [PMID 28514442, 33961781]; WSB1 (BioGRID) [PMID 35530152]; XRN1 (BioGRID) [PMID 15231747]; YAP1 (BioGRID) [PMID 30472188]; YDJC (BioGRID) [PMID 31485224]; YPEL3 (BioGRID) [PMID 32296183]; YWHAE (BioGRID) [PMID 35271311]; ZFC3H1 (IntAct/BioGRID) [PMID 28514442, 33961781]; ZFP36 (BioGRID) [PMID 17170118]; ZNF114 (IntAct/BioGRID) [PMID 26186194, 28514442, 33961781]; ZNF217 (BioGRID) [PMID 27684187]; ZNF331 (IntAct/BioGRID) [PMID 28514442, 33961781]; ZNF346 (BioGRID) [PMID 24778252]; ZNF517 (IntAct/BioGRID) [PMID 28514442, 33961781]; ZNF550 (IntAct/BioGRID) [PMID 28514442, 33961781]; ZNF764 (IntAct/BioGRID) [PMID 28514442, 33961781]; ZNF785 (IntAct/BioGRID) [PMID 28514442, 33961781]; ZRANB1 (BioGRID) [PMID 35944360]; ZSCAN18 (BioGRID) [PMID 33961781].
PPP2CA is in a complex with EIF4A1 (CORUM) [PMID 15761952]; GRIN3A (CORUM) [PMID 11588171]; IGBP1 (CORUM) [PMID 24484909]; LPP (CORUM) [PMID 26945059]; MID1 (CORUM) [PMID 24484909]; MOB4 (CORUM) [PMID 18782753]; PPME1 (CORUM) [PMID 15761952]; PPP2R1A (CORUM) [PMID 10681496, 11588171, 12370081, 12506124, 15761952, 18782753]; PPP2R1B (CORUM) [PMID 15761952]; PPP2R2A (CORUM) [PMID 11588171]; PPP2R3A (CORUM) [PMID 12506124]; STRN (CORUM) [PMID 10681496, 18782753]; STRN3 (CORUM) [PMID 10681496]; SYN1 (CORUM) [PMID 25522393].